MP:0000186 decreased circulating HDL cholesterol level
Mus musculus, Enrichr library MGI Mammalian Phenotype 2017

Set type: genes associated with a phenotype

Genes (117):
- Kcne3 (potassium voltage-gated channel, Isk-related subfamily, gene 3)
- Apoa2 (apolipoprotein A-II)
- Abca7 (ATP-binding cassette, sub-family A member 7)
- Ahrr (aryl-hydrocarbon receptor repressor)
- Psph (phosphoserine phosphatase)
- Nab2 (Ngfi-A binding protein 2)
- Apoc2 (apolipoprotein C2)
- Pabpc4 (poly(A) binding protein, cytoplasmic 4)
- Tmprss15 (transmembrane protease, serine 15)
- Actb (actin, beta)
- Plvap (plasmalemma vesicle associated protein)
- Apom (apolipoprotein M)
- Akap9 (A kinase anchor protein 9)
- Ell2 (elongation factor for RNA polymerase II 2)
- Ldha (lactate dehydrogenase A)
- Elmod1 (ELMO/CED-12 domain containing 1)
- Txndc5 (thioredoxin domain containing 5)
- Mir122 (microRNA 122)
- Ghrhr (growth hormone releasing hormone receptor)
- Nipa1 (non imprinted in Prader-Willi/Angelman syndrome 1 homolog (human))
- Sh3pxd2a (SH3 and PX domains 2A)
- Pon3 (paraoxonase 3)
- Cyp27b1 (cytochrome P450, family 27, subfamily b, polypeptide 1)
- P2ry13 (purinergic receptor P2Y, G-protein coupled 13)
- Enc1 (ectodermal-neural cortex 1)
- Apoa1 (apolipoprotein A-I)
- Fmo5 (flavin containing monooxygenase 5)
- Setd6 (SET domain containing 6)
- Pemt (phosphatidylethanolamine N-methyltransferase)
- Ghr (growth hormone receptor)
- Apoa4 (apolipoprotein A-IV)
- Abcc6 (ATP-binding cassette, sub-family C member 6)
- Angptl4 (angiopoietin-like 4)
- Ldhb (lactate dehydrogenase B)
- Slc16a2 (solute carrier family 16 (monocarboxylic acid transporters), member 2)
- Optn (optineurin)
- Gpam (glycerol-3-phosphate acyltransferase, mitochondrial)
- Eif4e3 (eukaryotic translation initiation factor 4E member 3)
- Apoc4 (apolipoprotein C-IV)
- Chn1 (chimerin 1)
- Ahcyl1 (S-adenosylhomocysteine hydrolase-like 1)
- Dclk1 (doublecortin-like kinase 1)
- Tnfsf4 (tumor necrosis factor (ligand) superfamily, member 4)
- GULOP
- Rnf10 (ring finger protein 10)
- Far2 (fatty acyl CoA reductase 2)
- Dbn1 (drebrin 1)
- Irs1 (insulin receptor substrate 1)
- Sptbn1 (spectrin beta, non-erythrocytic 1)
- Smc6 (structural maintenance of chromosomes 6)
- Samd4 (sterile alpha motif domain containing 4)
- Pla2g12b (phospholipase A2, group XIIB)
- Rora (RAR-related orphan receptor alpha)
- Ltbp1 (latent transforming growth factor beta binding protein 1)
- Prkab1 (protein kinase, AMP-activated, beta 1 non-catalytic subunit)
- Snx5 (sorting nexin 5)
- Sec24a (SEC24 homolog A, COPII coat complex component)
- Sox17 (SRY (sex determining region Y)-box 17)
- Kit (Kit proto-oncogene receptor tyrosine kinase)
- Ncald (neurocalcin delta)
- Lipa (lipase A, lysosomal acid type)
- Ncoa3 (nuclear receptor coactivator 3)
- Elk4 (ETS transcription factor ELK4)
- Setd1a (SET domain containing 1A)
- Acsl5 (acyl-CoA synthetase long-chain family member 5)
- Pigh (phosphatidylinositol glycan anchor biosynthesis, class H)
- Gatm (glycine amidinotransferase (L-arginine:glycine amidinotransferase))
- Notch3 (notch 3)
- Dpy30 (dpy-30, histone methyltransferase complex regulatory subunit)
- Ush1c (USH1 protein network component harmonin)
- Apob (apolipoprotein B)
- Nsf (N-ethylmaleimide sensitive fusion protein)
- Abca1 (ATP-binding cassette, sub-family A member 1)
- Foxa1 (forkhead box A1)
- Ndst3 (N-deacetylase/N-sulfotransferase (heparan glucosaminyl) 3)
- Nfil3 (nuclear factor, interleukin 3, regulated)
- Sec16b (SEC16 homolog B, endoplasmic reticulum export factor)
- Fgl1 (fibrinogen-like protein 1)
- Hif1an (hypoxia-inducible factor 1, alpha subunit inhibitor)
- Wdtc1 (WD and tetratricopeptide repeats 1)
- Angptl3 (angiopoietin-like 3)
- Bhmt (betaine-homocysteine methyltransferase)
- Tuft1 (tuftelin 1)
- Rapgef3 (Rap guanine nucleotide exchange factor (GEF) 3)
- Ttc28 (tetratricopeptide repeat domain 28)
- Nsun2 (NOL1/NOP2/Sun domain family member 2)
- Hpn (hepsin)
- Setbp1 (SET binding protein 1)
- Apoe (apolipoprotein E)
- Igfbp3 (insulin-like growth factor binding protein 3)
- Pex3 (peroxisomal biogenesis factor 3)
- Lpl (lipoprotein lipase)
- Pex2 (peroxisomal biogenesis factor 2)
- Ldlr (low density lipoprotein receptor)
- Mbtps1 (membrane-bound transcription factor peptidase, site 1)
- Acads (acyl-Coenzyme A dehydrogenase, short chain)
- Adgrf5 (adhesion G protein-coupled receptor F5)
- Clps (colipase, pancreatic)
- Gc (vitamin D binding protein)
- Sik3 (SIK family kinase 3)
- Aldh2 (aldehyde dehydrogenase 2, mitochondrial)
- Adipor2 (adiponectin receptor 2)
- Sorbs2 (sorbin and SH3 domain containing 2)
- Frrs1l (ferric-chelate reductase 1 like)
- Apobec1 (apolipoprotein B mRNA editing enzyme, catalytic polypeptide 1)
- Nrxn1 (neurexin I)
- Nr0b2 (nuclear receptor subfamily 0, group B, member 2)
- Baz1b (bromodomain adjacent to zinc finger domain, 1B)
- Mia2 (MIA SH3 domain ER export factor 2)
- Trim29 (tripartite motif-containing 29)
- Itch (itchy, E3 ubiquitin protein ligase)
- Pcsk9 (proprotein convertase subtilisin/kexin type 9)
- Bmal1 (basic helix-loop-helix ARNT like 1)
- Trmt10a (tRNA methyltransferase 10A)
- Dnmt3a (DNA methyltransferase 3A)
- Ppard (peroxisome proliferator activator receptor delta)
- Lcat (lecithin cholesterol acyltransferase)
